Organism: Sus scrofa
Source: Gene Ontology annotations
Aspect: molecular function
Evidence codes: IEA electronic annotation

Genes annotated directly (2):
- ATP11A (ATPase phospholipid transporting 11A): enables, IEA
- ATP8A1 (ATPase phospholipid transporting 8A1): enables, IEA

GO term: phosphatidylserine flippase activity
Catalysis of the movement of phosphatidylserine from the exoplasmic to the cytosolic leaflet of a membrane, using energy from the hydrolysis of ATP.
Identifier: GO:0140346
Synonyms: phosphatidylserine flippase activity (exoplasmic to cytosolic leaflet)
Parent terms: is a aminophospholipid flippase activity; is a glycerophospholipid flippase activity
